Gene list: GOBP_SPHINGOLIPID_BIOSYNTHETIC_PROCESS
Species: Homo sapiens
Database: MSigDB 2026.2.Hs, GO biological process
Description: sphingolipid biosynthetic process
Exact source: GO:0030148

Members (108):
MECR, FUT4, TM9SF2, ORMDL1, ELOVL1, ABCA8, SPTLC3, ST3GAL1, CERS2, PAQR4, SPTLC1, SPTSSA, MFSD2B, HACD4, B4GALT5, CERS5, SGMS1, CYP4F22, ALOX12B, ORMDL3, ST8SIA1, ORMDL2, B4GALNT1, B4GALT4, SIRT3,
DEGS2, GLTP, CERS1, AGK, PRKAA1, GBA1, PLEKHA8, ELOVL7, CERT1, ST8SIA5, HACD3, ST8SIA4, SPTSSB, PNPLA1, ASAH1, ELOVL4, FA2H, FUT2, ASAH2B, SPHK1, GAL3ST1, SMPD4, FUT1, ST6GALNAC4, ABCC1,
ST6GALNAC3, FUT9, CERS4, ACER2, ST3GAL3, PRKCD, VAPA, B3GALNT1, ABCG2, DEGS1, TLCD3B, SGMS2, B4GALT6, CERS3, ELOVL3, A3GALT2, ST3GAL5, KDSR, CSNK1G2, ACER1, ELOVL2, LARGE1, ELOVL5, ABCA2, HACD1,
PLA2G6, SPTLC2, CLN8, CERK, ACER3, ST3GAL2, A4GALT, PRKD3, HACD2, ASAH2, ST6GALNAC6, ELOVL6, ENPP7, OSBP, SPHK2, SPNS2, B3GALT4, ST8SIA6, UGT8, SMPD2, SAMD8, UGCG, PRKD1, PPM1L, ST8SIA3,
SMPD1, ALOXE3, FUT6, PRKD2, B3GNT5, ST8SIA2, ST6GALNAC5, CERS6
